# excessive tearing

Organism: Homo sapiens
Source: Harmonizome dataset DISEASES Text-mining Gene-Disease Association Evidence Scores
Set type: disease
Association: gene-disease associations from automated text-mining of biomedical literature
Measurement: association by text-mining

Genes (7):
DCXR, AQP5, IGLV2-14, LAX1, SLC5A5, GGT1, TG
